HOXA1 (homeobox A1)
Homo sapiens, ChEA3 tissue library, hematopoietic

Content: genes co-expressed with the factor in samples of this tissue

Co-expressed genes (300):
RP11-632K21.3, RP11-127H13.1, RAB42P1, OR1D4, RP11-46I8.4, OR1D5, TRPC6P1, CASTOR2, OR1C1, CDR2L, RPL23AP81, ABHD15, EPHB6, ARL13A, ZNF496, MERTK, ZNF30, AC018638.1, HSPD1P7, HLA-DPA3, ADGRL1, C20orf204, DEFB113, USP45, MAP1LC3A,
ATRIP, RP11-278C7.2, SMAD7, DOK6, CHIA, GBP5, NUDCD2, HOXA11, TM2D1, IPMK, ZNF780A, CT45A3, RP11-288K12.1, RP11-497H16.5, FOXD4, RP1-317E23.6, RP11-712L6.8, VSIR, TAF10, STAC3, ACVR1B, PRAMEF17, PRMT2IP, RP1-229K20.5, NLRP1,
SBNO2, LPL, PLPPR2, ELF4, RP5-837I24.1, PPIAP11, BEST4, POM121B, SPI1, G0S2, RP11-50E11.2, RARA, SMARCE1, STAT3, POM121C, SLC6A6, RPS4XP4, VPS53, SUPT5H, DNMT3B, SUMO1P1, PHRF1, NFIL3, DCAF15, CYP7A1,
RP3-395C13.1, VASP, IRX5, GAA, ZMYND15, EFHD2, TBC1D22B, CT45A7, RP11-79L9.2, LPCAT1, ZNF787, GRINA, FMNL1, ERF, CEBPB, ZBTB21, TREML5P, NCSTN, NPEPL1, RNF166, ZDHHC18, IRX3, CHMP4B, UNC93B1, ABHD12,
MYCBP, TCIRG1, GMIP, INPPL1, TMEM102, PLEKHO2, RP11-201K10.3, KTI12, HARS2, ARAP1, SH2B2, C11orf65, RP3-511B24.5, CA4, C10orf105, CORO1B, SIRPA, RP11-47G11.2, FBRS, RAB5C, RAB35, PPP1R18, MIDN, PSAP, MAFB,
KCNQ1, TREM1, GRN, UBTD1, SLC45A4, PPP1R9B, BCL3, HMGB1P41, RELT, PLEKHM2, SH3BP1, SERPING1, ANKHD1-EIF4EBP3, THEMIS2, NPTN, ZYX, ZBTB7B, ARL8A, ZNF592, RP11-556O9.4, MTCO2P27, APOC4-APOC2, SMPDL3A, CBX8, APLP2,
PXN, PRKACA, ADAMTS10, AQP9, PRR7, TP53INP2, WDR45B, TLR4, SLC15A3, PLXNB2, GNAI2, RP1-229K20.9, MAN2B1, ZDHHC7, ELMO3, PLPPR3, ITGB2, RP11-326A19.5, GRIN2D, ITM2B, NCR2, ANAPC2, FAM91A1, DOK2, KIFC2,
MYO1F, IMPDH1, ARHGDIA, INO80B-WBP1, SNAPC2, RELA, EHD1, ZFP36, DDX6P2, CSK, MARK2, NAMPT, A3GALT2, SNAI3, MTSS2, GYG1, SDF4, FCGR2C, NCF1C, SERPINA1, APH1A, AKT1, OGFR, FOSL2, NMD3P2,
NINJ1, ADAM8, FLNA, PGAM1, JUNB, GLUL, PELI1, RP11-120K18.3, RP11-403P17.5, SPATA2L, CT45A5, AC004854.5, NFKBIA, TLR2, WAS, RP11-5A19.5, ABCD1, BTF3P8, MS4A14, ABHD17A, RP11-883G10.1, GSK3A, KB-1562D12.3, CYTH4, CLPTM1,
GNB2, DPP7, DACH1, LASP1, NLRP6, CARD9, NACC1, ZNF768, BTF3P12, CRIP2, GADD45B, SH3BP5L, ATXN7L3, IFNGR2, LTB4R2, ARHGAP45, ARRB2, ESRRA, RBM42, HTR7, KLF16, CLEC11A, HOMER3, RPS9, FCGR1BP,
MAP7D1, YKT6, HS1BP3, LRCH4, SNX18, LAMP1, TNFRSF1B, PPP1R15A, ECE1, PBX2, FGR, HSPA7, ADGRA2, ACSL1, NDOR1, PREX1, HNRNPL, EVI2B, CST3, DDX39B, CXCL8, GUSBP9, CFP, NOTCH1, MSN,
TEN1, FTH1, SIRPD, FAAH2, LMTK1, CYBA, ATG2A, SIGLEC7, FREY1, RXRA, LIPN, EMD, HSF1, CD33, PRR12, CTD-3093B17.2, NOL6, HNRNPUL1, METRNL, AIFM3, PNPLA2, PHLDA1, MBD6, MYO1G, SKIC2
